Gene list: GCAT
Species: Homo sapiens
Database: Harmonizome dataset Pathway Commons Protein-Protein Interactions
Description: glycine C-acetyltransferase. The degradation of L-threonine to glycine consists of a two-step biochemical pathway involving the enzymes L-threonine dehydrogenase and 2-amino-3-ketobutyrate coenzyme A ligase. L-Threonine is first converted into 2-amino-3-ketobutyrate by L-threonine dehydrogenase. This gene encodes the second enzyme in this pathway, which then catalyzes the reaction between 2-amino-3-ketobutyrate and coenzyme A to form glycine and acetyl-CoA. The encoded enzyme is considered a class II pyridoxal-phosphate-dependent aminotransferase. Alternate splicing results in multiple transcript variants. A pseudogene of this gene is found on chromosome 14. [provided by RefSeq, Jan 2010] (NCBI Entrez Gene Database, 23464)
Link: http://www.ncbi.nlm.nih.gov/gene/23464
Set type: interacting protein
Association: protein-protein associations from low-throughput or high-throughput protein-protein interaction data
Measurement: association by data aggregation

Genes (5):
TEAD1, UBD, CUL3, FBXO6, MDM2
